# FAM110A

Organism: Homo sapiens
Source: miEAA, miRTarBase mature

microRNAs (25):
- hsa-miR-4421
- hsa-miR-7111-3p
- hsa-miR-4685-3p
- hsa-miR-4723-3p
- hsa-miR-6845-3p
- hsa-miR-3183
- hsa-miR-4469
- hsa-miR-5699-3p
- hsa-miR-2276-5p
- hsa-miR-4279
- hsa-miR-7110-3p
- hsa-miR-7113-3p
- hsa-miR-744-5p
- hsa-miR-6867-3p
- hsa-miR-4646-3p
- hsa-miR-3120-5p
- hsa-miR-6741-3p
- hsa-miR-6873-3p
- hsa-miR-6817-3p
- hsa-miR-4287
- hsa-miR-339-5p
- hsa-miR-6892-3p
- hsa-miR-642a-5p
- hsa-miR-6888-3p
- hsa-miR-6769b-3p
